Organism: Macaca mulatta
Source: Gene Ontology annotations
Aspect: biological process
Evidence codes: IEA electronic annotation

Genes annotated directly (1):
- SLC5A8 (solute carrier family 5 member 8): involved in, IEA

Further genes annotated to more specific terms (5):
- MPC1
- MPC1L
- MPC2
- SLC16A3 (solute carrier family 16 member 3)
- SLC16A7 (solute carrier family 16 member 7)

GO term: pyruvate transport
The directed movement of pyruvate into, out of or within a cell, or between cells, by means of some agent such as a transporter or pore.
Identifier: GO:0006848
Parent terms: is a monocarboxylic acid transport
Child terms with annotated genes: pyruvate transmembrane transport (5)
